Compounds and their targets, Probes & Drugs
Organism: Homo sapiens
Each line gives the genes, then the name.

SCN5A (biochemical pActivity 5.46; cellular pActivity 5.46) -> PD190191
SCN5A (biochemical pActivity 5.47) -> PD192144
SCN5A (biochemical pActivity 5.47); SCN1A (biochemical pActivity 5.27); SCN9A (biochemical pActivity 5.74) -> PD191887
SCN5A (biochemical pActivity 5.48) -> PD191927
SCN5A (biochemical pActivity 5.48; cellular pActivity 5.48) -> PD190118
SCN5A (biochemical pActivity 5.49; cellular pActivity 5.49); SCN9A (biochemical pActivity 6.5; cellular pActivity 6.5) -> PD191830
SCN5A (biochemical pActivity 5.4; cellular pActivity 5.4) -> PD190183
SCN5A (biochemical pActivity 5.4; cellular pActivity 5.4); KCNH2 (cellular pActivity 5.07); SCN9A (biochemical pActivity 6.82; cellular pActivity 6.82) -> PD189698
SCN5A (biochemical pActivity 5.4; cellular pActivity 5.4); KCNH2 (cellular pActivity 5.2); SCN9A (biochemical pActivity 7.2; cellular pActivity 7.2) -> PD190239
SCN5A (biochemical pActivity 5.4; cellular pActivity 5.4); SCN9A (biochemical pActivity 6.0; cellular pActivity 6.0); KCNH2 (cellular pActivity 5.6) -> PD189373
SCN5A (biochemical pActivity 5.4; cellular pActivity 5.4); SCN9A (biochemical pActivity 6.4; cellular pActivity 6.4); KCNH2 (cellular pActivity 4.6) -> PD190249
SCN5A (biochemical pActivity 5.4; cellular pActivity 5.4); SCN9A (biochemical pActivity 6.72; cellular pActivity 6.72) -> PD192201
SCN5A (biochemical pActivity 5.4; cellular pActivity 5.4); SCN9A (biochemical pActivity 7.03; cellular pActivity 7.03) -> PD190029
SCN5A (biochemical pActivity 5.4; cellular pActivity 5.4); SCN9A (biochemical pActivity 7.1; cellular pActivity 7.1); KCNH2 (cellular pActivity 4.9) -> PD190233
SCN5A (biochemical pActivity 5.51; cellular pActivity 5.51); SCN9A (biochemical pActivity 6.57; cellular pActivity 6.57) -> PD192334
SCN5A (biochemical pActivity 5.52; cellular pActivity 5.52) -> PD190225
SCN5A (biochemical pActivity 5.52; cellular pActivity 5.52); SCN9A (biochemical pActivity 5.89; cellular pActivity 5.89) -> PD190301
SCN5A (biochemical pActivity 5.53; cellular pActivity 5.53); SCN9A (biochemical pActivity 6.96; cellular pActivity 6.96) -> PD189974
SCN5A (biochemical pActivity 5.55); SCN9A (biochemical pActivity 6.3); SCN1A (biochemical pActivity 5.74) -> PD191875
SCN5A (biochemical pActivity 5.55; cellular pActivity 5.54); SCN2A (biochemical pActivity 5.94; cellular pActivity 5.94) -> PD189115
SCN5A (biochemical pActivity 5.55; cellular pActivity 5.55) -> PD192109
SCN5A (biochemical pActivity 5.55; cellular pActivity 5.55); KCNH2 (cellular pActivity 4.68); SCN9A (biochemical pActivity 6.98; cellular pActivity 6.98) -> PD189714
SCN5A (biochemical pActivity 5.55; cellular pActivity 5.55); SCN9A (biochemical pActivity 7.14; cellular pActivity 7.14) -> PD191841
SCN5A (biochemical pActivity 5.57; cellular pActivity 5.57); SCN2A (biochemical pActivity 5.83; cellular pActivity 5.83) -> PD189305
SCN5A (biochemical pActivity 5.57; cellular pActivity 5.57); SCN9A (biochemical pActivity 6.82; cellular pActivity 6.82) -> PD192152
SCN5A (biochemical pActivity 5.58; cellular pActivity 5.58); SCN9A (biochemical pActivity 6.86; cellular pActivity 6.86) -> PD189409
SCN5A (biochemical pActivity 5.59); SCN9A (biochemical pActivity 7.8) -> PD192041
SCN5A (biochemical pActivity 5.59; cellular pActivity 5.58); KCNH2 (cellular pActivity 5.26); SCN9A (biochemical pActivity 6.72; cellular pActivity 6.72) -> PD189728
SCN5A (biochemical pActivity 5.59; cellular pActivity 5.58); SCN9A (biochemical pActivity 6.03; cellular pActivity 6.03) -> PD192223
SCN5A (biochemical pActivity 5.59; cellular pActivity 5.58); SCN9A (biochemical pActivity 6.89; cellular pActivity 6.89) -> PD191664
SCN5A (biochemical pActivity 5.5; cellular pActivity 5.5); KCNH2 (cellular pActivity 4.6); SCN9A (biochemical pActivity 7.1; cellular pActivity 7.1) -> PD190241
SCN5A (biochemical pActivity 5.5; cellular pActivity 5.5); KCNH2 (cellular pActivity 5.2); SCN9A (biochemical pActivity 7.0; cellular pActivity 7.0) -> PD190231
SCN5A (biochemical pActivity 5.61; cellular pActivity 5.61); SCN9A (biochemical pActivity 6.36; cellular pActivity 6.36) -> PD191836
SCN5A (biochemical pActivity 5.62; cellular pActivity 5.62); SCN9A (biochemical pActivity 7.32; cellular pActivity 7.32) -> PD192333
SCN5A (biochemical pActivity 5.62; cellular pActivity 5.62); SCN9A (biochemical pActivity 7.42; cellular pActivity 7.42) -> PD192184
SCN5A (biochemical pActivity 5.63; cellular pActivity 5.63); SCN9A (biochemical pActivity 7.55; cellular pActivity 7.55) -> PD191746
SCN5A (biochemical pActivity 5.65) -> PD190253
SCN5A (biochemical pActivity 5.65; cellular pActivity 5.65); SCN9A (biochemical pActivity 7.2; cellular pActivity 7.2) -> PD191828
SCN5A (biochemical pActivity 5.68; cellular pActivity 5.68); SCN2A (biochemical pActivity 6.09; cellular pActivity 6.09) -> PD189114
SCN5A (biochemical pActivity 5.6; cellular pActivity 5.6) -> PD190119
